Organism: Homo sapiens
Source: miEAA, GO Annotations indirect mature

microRNAs (376):
hsa-miR-3936 hsa-miR-1224-3p hsa-miR-645 hsa-miR-4426 hsa-miR-548c-3p hsa-miR-3652 hsa-miR-583 hsa-miR-23a-3p hsa-miR-873-5p hsa-miR-4709-5p hsa-miR-181b-5p hsa-miR-7845-5p hsa-miR-558 hsa-miR-6882-3p hsa-miR-4515 hsa-miR-944 hsa-miR-20a-5p hsa-miR-6855-3p hsa-miR-548ah-5p hsa-miR-493-5p hsa-miR-215-3p hsa-miR-4262 hsa-miR-4691-5p hsa-miR-29a-3p hsa-miR-4328
hsa-miR-30a-5p hsa-miR-4438 hsa-miR-93-5p hsa-miR-5004-5p hsa-miR-6785-5p hsa-miR-100-3p hsa-miR-4306 hsa-miR-3714 hsa-miR-6797-5p hsa-miR-1179 hsa-miR-331-3p hsa-miR-6718-5p hsa-miR-101-5p hsa-miR-370-3p hsa-let-7c-5p hsa-miR-106b-3p hsa-miR-6840-3p hsa-miR-520a-5p hsa-miR-186-3p hsa-miR-376a-3p hsa-miR-548ar-3p hsa-miR-519e-5p hsa-miR-6760-5p hsa-miR-498-5p hsa-miR-455-3p
hsa-miR-215-5p hsa-miR-223-3p hsa-miR-3148 hsa-miR-4753-3p hsa-miR-199a-5p hsa-miR-5698 hsa-miR-1323 hsa-miR-153-3p hsa-miR-499a-3p hsa-miR-1288-3p hsa-miR-4279 hsa-miR-30c-5p hsa-miR-6828-3p hsa-miR-217-5p hsa-miR-4703-5p hsa-miR-590-5p hsa-miR-494-5p hsa-miR-4513 hsa-miR-4662b hsa-miR-221-3p hsa-miR-3927-5p hsa-miR-3173-3p hsa-miR-518d-5p hsa-miR-520h hsa-miR-26b-5p
hsa-miR-661 hsa-miR-505-3p hsa-miR-1251-3p hsa-miR-6715a-3p hsa-miR-6501-3p hsa-miR-6832-5p hsa-miR-26a-5p hsa-miR-1251-5p hsa-miR-4714-3p hsa-miR-2861 hsa-miR-548o-3p hsa-miR-410-5p hsa-miR-4433a-3p hsa-miR-593-5p hsa-miR-4439 hsa-miR-1304-3p hsa-miR-155-5p hsa-miR-3194-3p hsa-miR-3135b hsa-miR-135b-5p hsa-miR-9-3p hsa-miR-8087 hsa-miR-4796-3p hsa-miR-23b-5p hsa-miR-362-3p
hsa-miR-339-3p hsa-miR-4511 hsa-miR-3187-3p hsa-miR-135a-5p hsa-miR-592 hsa-miR-181d-5p hsa-miR-5680 hsa-miR-515-5p hsa-miR-548am-3p hsa-miR-941 hsa-miR-4668-3p hsa-miR-5000-5p hsa-miR-335-5p hsa-miR-3671 hsa-miR-8078 hsa-miR-4529-5p hsa-miR-4466 hsa-miR-7977 hsa-miR-518f-5p hsa-miR-1253 hsa-miR-548av-3p hsa-miR-424-3p hsa-miR-4330 hsa-miR-3925-5p hsa-miR-519b-5p
hsa-miR-631 hsa-miR-5590-3p hsa-miR-6506-5p hsa-miR-206 hsa-miR-4478 hsa-miR-197-3p hsa-miR-8085 hsa-let-7e-5p hsa-miR-4280 hsa-miR-519d-3p hsa-miR-6807-5p hsa-miR-3690 hsa-miR-520g-3p hsa-miR-6516-3p hsa-miR-605-5p hsa-miR-4644 hsa-miR-1-3p hsa-miR-142-3p hsa-miR-6883-5p hsa-miR-222-3p hsa-miR-19a-3p hsa-miR-4722-5p hsa-miR-21-5p hsa-miR-548ah-3p hsa-miR-8064
hsa-miR-1915-3p hsa-miR-6726-5p hsa-miR-523-5p hsa-miR-203b-5p hsa-miR-96-5p hsa-miR-132-3p hsa-miR-486-5p hsa-miR-136-5p hsa-miR-6856-5p hsa-miR-4793-5p hsa-miR-182-5p hsa-miR-1247-5p hsa-miR-1321 hsa-miR-9-5p hsa-miR-4795-3p hsa-miR-3136-5p hsa-miR-6731-5p hsa-miR-4638-3p hsa-miR-3942-5p hsa-miR-340-5p hsa-miR-4699-5p hsa-miR-517-5p hsa-miR-122-5p hsa-miR-1229-3p hsa-miR-499b-5p
hsa-miR-17-5p hsa-miR-2681-3p hsa-miR-4658 hsa-miR-181a-5p hsa-miR-484 hsa-miR-506-3p hsa-miR-4668-5p hsa-miR-8485 hsa-miR-3910 hsa-miR-4685-5p hsa-miR-1228-3p hsa-miR-4740-5p hsa-miR-218-5p hsa-miR-3188 hsa-miR-6505-3p hsa-miR-3622a-3p hsa-miR-214-5p hsa-miR-522-5p hsa-miR-548j-3p hsa-miR-22-3p hsa-miR-192-5p hsa-miR-4282 hsa-miR-6809-3p hsa-miR-744-5p hsa-miR-4712-3p
hsa-miR-3190-3p hsa-miR-126-3p hsa-miR-19b-3p hsa-miR-5584-5p hsa-miR-130b-5p hsa-miR-448 hsa-miR-183-5p hsa-miR-6748-3p hsa-miR-186-5p hsa-miR-4647 hsa-miR-935 hsa-miR-621 hsa-miR-3140-5p hsa-miR-562 hsa-miR-606 hsa-miR-3120-3p hsa-miR-6865-3p hsa-miR-3177-5p hsa-miR-4520-3p hsa-miR-3190-5p hsa-miR-3944-5p hsa-miR-665 hsa-miR-525-5p hsa-miR-3123 hsa-miR-6764-5p
hsa-miR-4756-5p hsa-miR-6882-5p hsa-miR-4433b-3p hsa-miR-646 hsa-miR-6727-3p hsa-miR-106b-5p hsa-miR-6872-3p hsa-miR-1303 hsa-miR-4300 hsa-miR-499b-3p hsa-miR-95-5p hsa-miR-548f-3p hsa-miR-4502 hsa-miR-548v hsa-miR-942-5p hsa-miR-4495 hsa-miR-548az-3p hsa-miR-34c-3p hsa-miR-6740-5p hsa-miR-107 hsa-miR-142-5p hsa-miR-6891-5p hsa-miR-4795-5p hsa-miR-7154-3p hsa-miR-27b-3p
hsa-miR-920 hsa-miR-323b-5p hsa-miR-7151-3p hsa-miR-4766-3p hsa-miR-625-3p hsa-miR-548e-3p hsa-miR-520g-5p hsa-miR-145-5p hsa-miR-6857-3p hsa-miR-149-3p hsa-miR-3674 hsa-miR-6811-3p hsa-miR-1269a hsa-miR-4275 hsa-miR-6790-5p hsa-miR-6079 hsa-miR-504-3p hsa-miR-1976 hsa-miR-143-5p hsa-miR-4307 hsa-miR-4726-3p hsa-miR-455-5p hsa-miR-6837-5p hsa-miR-4786-3p hsa-miR-7114-5p
hsa-miR-31-5p hsa-miR-1286 hsa-miR-6884-3p hsa-miR-132-5p hsa-miR-10a-5p hsa-miR-3116 hsa-miR-138-5p hsa-miR-6758-5p hsa-miR-328-3p hsa-miR-185-5p hsa-miR-188-3p hsa-miR-6730-5p hsa-miR-4430 hsa-miR-548x-3p hsa-miR-619-5p hsa-miR-607 hsa-miR-1249-5p hsa-miR-198 hsa-miR-544a hsa-miR-211-3p hsa-miR-610 hsa-miR-1260a hsa-miR-6792-3p hsa-miR-6747-3p hsa-miR-200c-3p
hsa-miR-3160-5p hsa-miR-7113-5p hsa-miR-3692-3p hsa-miR-671-5p hsa-miR-338-5p hsa-miR-634 hsa-miR-675-5p hsa-miR-3622b-3p hsa-miR-6499-3p hsa-miR-124-3p hsa-miR-551b-5p hsa-miR-140-5p hsa-miR-3661 hsa-miR-6832-3p hsa-miR-500b-3p hsa-miR-324-5p hsa-miR-6833-5p hsa-miR-519c-5p hsa-miR-101-3p hsa-miR-6069 hsa-miR-4732-5p hsa-miR-23a-5p hsa-miR-495-3p hsa-miR-3659 hsa-miR-574-5p
hsa-miR-6828-5p hsa-miR-5196-3p hsa-miR-92a-3p hsa-miR-15b-5p hsa-miR-196a-5p hsa-miR-20b-5p hsa-miR-98-5p hsa-miR-4739 hsa-miR-6805-3p hsa-miR-27a-3p hsa-miR-329-3p hsa-let-7c-3p hsa-miR-526b-3p hsa-miR-3929 hsa-miR-130b-3p hsa-miR-3908 hsa-miR-4722-3p hsa-miR-520c-5p hsa-miR-548aj-3p hsa-miR-4468 hsa-miR-3133 hsa-miR-548ae-3p hsa-miR-1256 hsa-miR-15a-5p hsa-miR-3609
hsa-miR-149-5p hsa-miR-181c-5p hsa-miR-615-3p hsa-miR-524-5p hsa-miR-5089-5p hsa-miR-548aq-3p hsa-miR-7853-5p hsa-miR-1260b hsa-miR-6071 hsa-miR-4733-5p hsa-miR-4660 hsa-miR-421 hsa-miR-519a-5p hsa-miR-518e-5p hsa-miR-5691 hsa-miR-4728-5p hsa-miR-1271-5p hsa-miR-526a-5p hsa-miR-1269b hsa-miR-106a-5p hsa-miR-5591-5p hsa-miR-105-5p hsa-let-7b-5p hsa-miR-126-5p hsa-miR-483-5p
hsa-miR-548a-3p

microRNA set: response to fatty acid (GO:0070542)
